Gene set: PMC5648772-41467 2017 933 MOESM6 ESM.xlsx-Selected MTOR Pathway genes-Part Of Complex MTOR
Species: Homo sapiens
Database: Enrichr library Rummagene kinases
Study: PMC5648772
Set type: gene sets mined from supplementary tables of open-access papers
Resource: https://rummagene.com/

Genes (42):
- AKT1 (AKT serine/threonine kinase 1)
- AKT2 (AKT serine/threonine kinase 2)
- AKT3 (AKT serine/threonine kinase 3)
- ARAF (A-Raf proto-oncogene, serine/threonine kinase)
- AXIN1 (axin 1)
- AXIN2 (axin 2)
- HRAS (HRas proto-oncogene, GTPase)
- IMPA1 (inositol monophosphatase 1)
- IMPA2 (inositol monophosphatase 2)
- KRAS (KRas proto-oncogene, GTPase)
- MARK3 (microtubule affinity regulating kinase 3)
- NRAS (NRAS proto-oncogene, GTPase)
- PIK3C2A (phosphatidylinositol-4-phosphate 3-kinase catalytic subunit type 2 alpha)
- PIK3C2B (phosphatidylinositol-4-phosphate 3-kinase catalytic subunit type 2 beta)
- PIK3C2G (phosphatidylinositol-4-phosphate 3-kinase catalytic subunit type 2 gamma)
- PIK3C3 (phosphatidylinositol 3-kinase catalytic subunit type 3)
- PIK3CA (phosphatidylinositol-4,5-bisphosphate 3-kinase catalytic subunit alpha)
- PIK3CB (phosphatidylinositol-4,5-bisphosphate 3-kinase catalytic subunit beta)
- PIK3CD (phosphatidylinositol-4,5-bisphosphate 3-kinase catalytic subunit delta)
- PIK3CG (phosphatidylinositol-4,5-bisphosphate 3-kinase catalytic subunit gamma)
- PIK3R1 (phosphoinositide-3-kinase regulatory subunit 1)
- PIK3R2 (phosphoinositide-3-kinase regulatory subunit 2)
- PIK3R3 (phosphoinositide-3-kinase regulatory subunit 3)
- PIK3R4 (phosphoinositide-3-kinase regulatory subunit 4)
- PIK3R5 (phosphoinositide-3-kinase regulatory subunit 5)
- PIK3R6 (phosphoinositide-3-kinase regulatory subunit 6)
- PPP2CA (protein phosphatase 2 catalytic subunit alpha)
- PRKAA1 (protein kinase AMP-activated catalytic subunit alpha 1)
- PRKAA2 (protein kinase AMP-activated catalytic subunit alpha 2)
- PRKAB1 (protein kinase AMP-activated non-catalytic subunit beta 1)
- PRKAB2 (protein kinase AMP-activated non-catalytic subunit beta 2)
- PRKAG1 (protein kinase AMP-activated non-catalytic subunit gamma 1)
- PRKAG2 (protein kinase AMP-activated non-catalytic subunit gamma 2)
- PRKAG3 (protein kinase AMP-activated non-catalytic subunit gamma 3)
- RPS6 (ribosomal protein S6)
- RPS6KB1 (ribosomal protein S6 kinase B1)
- RPS6KB2 (ribosomal protein S6 kinase B2)
- SOS1 (SOS Ras/Rac guanine nucleotide exchange factor 1)
- SOS2 (SOS Ras/Rho guanine nucleotide exchange factor 2)
- SREBF1 (sterol regulatory element binding transcription factor 1)
- SREBF2 (sterol regulatory element binding transcription factor 2)
- STRN (striatin)
